# EPM2A

Organism: Homo sapiens
Source: Harmonizome dataset DEPOD Substrates of Phosphatases
Set type: phosphatase
Association: substrate-phosphatase associations from curation of literature and protein informatics databases
Measurement: association by data aggregation

epilepsy, progressive myoclonus type 2A, Lafora disease (laforin). This gene encodes a dual-specificity phosphatase that associates with polyribosomes. The encoded protein may be involved in the regulation of glycogen metabolism. Mutations in this gene have been associated with myoclonic epilepsy of Lafora. Alternative splicing results in multiple transcript variants. [provided by RefSeq, Jul 2008] (NCBI Entrez Gene Database, 7957)

Genes (2):
GSK3B, NFU1

Link: http://www.koehn.embl.de/depod/showp.php?gene=EPM2A
